# retina morphogenesis in camera-type eye

Organism: Bos taurus
Source: Gene Ontology annotations
Aspect: biological process
Evidence codes: IEA electronic annotation

The process in which the anatomical structure of the retina is generated and organized.

Genes annotated directly: involved in, IEA (4):
CRB1, DLL1, LRP5, PROM1

Further genes annotated to more specific terms (17):
- PROX2 (prospero homeobox 2)
- CRB2 (crumbs cell polarity complex component 2)
- SAMD7 (sterile alpha motif domain containing 7)
- RORB (RAR related orphan receptor B)
- RP1 (RP1 axonemal microtubule associated)
- MEGF11 (multiple EGF like domains 11)
- CALB1 (calbindin 1)
- SDK2 (sidekick cell adhesion molecule 2)
- THY1 (Thy-1 cell surface antigen)
- ZHX2 (zinc fingers and homeoboxes 2)
- PROX1 (prospero homeobox 1)
- TSPAN12 (tetraspanin 12)
- PTF1A (pancreas associated transcription factor 1a)
- RS1 (retinoschisin 1)
- NRL (neural retina leucine zipper)
- PTPRM (protein tyrosine phosphatase receptor type M)
- HIPK2 (homeodomain interacting protein kinase 2)

Identifier: GO:0060042
Synonyms: retina morphogenesis in camera-style eye; retinogenesis
Parent terms: is a anatomical structure morphogenesis; part of camera-type eye morphogenesis; part of retina development in camera-type eye
Child terms with annotated genes: retina layer formation (8); retinal bipolar neuron differentiation (1); embryonic retina morphogenesis in camera-type eye (3); camera-type eye photoreceptor cell differentiation (8)
